Organism: Homo sapiens
Source: Human Protein Atlas

Genes (20):
- MT-ATP6 (mitochondrially encoded ATP synthase 6)
- MRPL39 (mitochondrial ribosomal protein L39)
- MT-ND5 (mitochondrially encoded NADH dehydrogenase 5)
- TACO1 (translational activator of cytochrome c oxidase I)
- COX10 (cytochrome c oxidase assembly factor heme A:farnesyltransferase COX10)
- COX15 (cytochrome c oxidase assembly factor COX15)
- MT-ND3 (mitochondrially encoded NADH dehydrogenase 3)
- LRPPRC (leucine rich pentatricopeptide repeat containing)
- MT-ND2 (mitochondrially encoded NADH dehydrogenase 2)
- SDHA (succinate dehydrogenase complex flavoprotein subunit A)
- COXFA4 (cytochrome c oxidase associated subunit FA4)
- MT-ND6 (mitochondrially encoded NADH dehydrogenase 6)
- NDUFAF5 (NADH:ubiquinone oxidoreductase complex assembly factor 5)
- POLG (DNA polymerase gamma, catalytic subunit)
- SCO2 (synthesis of cytochrome C oxidase 2)
- NDUFS7 (NADH:ubiquinone oxidoreductase core subunit S7)
- NARS2 (asparaginyl-tRNA synthetase 2, mitochondrial)
- NDUFV1 (NADH:ubiquinone oxidoreductase core subunit V1)
- PDHA1 (pyruvate dehydrogenase E1 subunit alpha 1)
- SURF1 (SURF1 cytochrome c oxidase assembly factor)

Gene class: Leigh syndrome
